Compound: TCMDC-125738
Species: Homo sapiens
Database: DGIdb

Targets (7):
- GAA (alpha glucosidase): DTC
- NFE2L2 (NFE2 like bZIP transcription factor 2): DTC
- EHMT2 (euchromatic histone lysine methyltransferase 2): DTC
- ATAD5 (ATPase family AAA domain containing 5): DTC
- GMNN (geminin DNA replication inhibitor): DTC
- KDM4E (lysine demethylase 4E): DTC
- BAZ2B (bromodomain adjacent to zinc finger domain 2B): DTC
